Organism: Homo sapiens
Source: Enrichr library BioPlex 2017
Set type: proteins that physically interact with the named protein or belong to its complex
Resource: http://bioplex.hms.harvard.edu/

Genes (33):
ANKRD28, AURKAIP1, CALU, CDK5RAP3, CTBP2, E4F1, FEZ2, GPC6, GUF1, HNRNPA1, IFI30, MRPS11, MRPS15, MRPS2, MRPS27, MRPS31, MRPS34, RBM42, RPL7, RPS8, SNRNP70, TOM1L1, TP53BP1, TRA2A, TRMT10B,
USP28, ZBTB48, ZFC3H1, ZNF133, ZNF2, ZNF331, ZNF408, ZNF707

Gene set: MRPS7
